Organism: Homo sapiens
Source: Harmonizome dataset GeneRIF Biological Term Annotations
Set type: biological term
Association: gene-biological term associations from literature-supported statements describing functions of genes
Measurement: association by literature curation

Genes (29):
- TNFSF10 (TNF superfamily member 10)
- CDH11 (cadherin 11)
- SPP1 (secreted phosphoprotein 1)
- REG1A (regenerating family member 1 alpha)
- MIR30B (microRNA 30b)
- RB1 (RB transcriptional corepressor 1)
- AHSG (alpha 2-HS glycoprotein)
- TNFSF11 (TNF superfamily member 11)
- ACE (angiotensin I converting enzyme)
- TNFRSF11B (TNF receptor superfamily member 11b)
- TNF (tumor necrosis factor)
- AKT1 (AKT serine/threonine kinase 1)
- IL6 (interleukin 6)
- ADH1B (alcohol dehydrogenase 1B (class I), beta polypeptide)
- CTSB (cathepsin B)
- THBS2 (thrombospondin 2)
- TNXB (tenascin XB)
- CFTR (CF transmembrane conductance regulator)
- AGER (advanced glycosylation end-product specific receptor)
- CD44 (CD44 molecule (IN blood group))
- BMP2 (bone morphogenetic protein 2)
- ENPP1 (ectonucleotide pyrophosphatase/phosphodiesterase 1)
- PRSS2 (serine protease 2)
- DLX5 (distal-less homeobox 5)
- NOTCH1 (notch receptor 1)
- P2RY2 (purinergic receptor P2Y2)
- SPINK1 (serine peptidase inhibitor Kazal type 1)
- CTRC (chymotrypsin C)
- PON1 (paraoxonase 1)

Set: calcific
